Organism: Homo sapiens
Source: Harmonizome dataset TargetScan Predicted Conserved microRNA Targets
Set type: microRNA
Association: target gene-microRNA associations predicted using conserved miRNA seed sequences
Measurement: association by computational motif search

Genes (848):
IRF8, FAM120C, FAM120A, TOB1, ARCN1, TPR, RHBDF2, TMED7-TICAM2, ZNF608, SLC1A2, XIAP, TICAM2, SPRYD3, UBR2, GABRA4, NCOA3, SYCP1, EIF2D, TIPARP, CREB3L2, MAPKAPK5, BCAR3, FICD, CLK4, TMF1,
IFNA21, PID1, ZNF710, SRGAP2, SLC9D1, PGM3, INTS2, TERF1, GPR37, VEGFA, HOXB2, CHST2, PRKAA2, NOG, TRPC1, DSPP, GSAP, RGS22, FRMD4A, PSIP1, CHIC1, HNRNPA0, PABPC3, SLC17A8, FOXP2,
EPC2, IRX2, SCAF11, GALK2, INSM1, PKNOX1, ATAD2, CRAMP1, TENT4A, ANO2, SIPA1L3, ANO6, KLHL28, YY1, SNX27, SYAP1, PABPC1, FNDC3B, MMAB, MORC1, GCC2, NKX2-1, ENPEP, TUT4, OTUD4,
SACM1L, ATL1, ZNF250, RNF170, POU3F4, ZMYM2, MAP4, L2HGDH, COP1, CPEB3, EPB41L4B, HYOU1, ARAP2, CNTNAP1, GIPC2, C1QTNF3, NRL, RIMOC1, EIF3A, ZFAND3, CHD9, RIOK3, CADM2, SPAST, SNRNP48,
IGSF11, CXCL13, LAMP2, PDGFA, HOXA9, CILK1, TGFBR2, RORC, MOSPD1, VEZT, PXDC1, PTH, RNF125, HOOK3, TRPM7, SH3RF1, MAP2, SORT1, PARD3B, RAB11B, PUM2, ATP6V1C2, TRIM67, ELAPOR2, CIPC,
ARIH1, FAM193B, AGBL2, KCNT2, ACTR10, CAMTA1, SLC13A3, PTAR1, KDM7A, PMEPA1, NCBP2, TSC22D2, PODN, LMO3, LOX, JAG1, ZDBF2, BAZ2B, FOXN2, DMXL2, PDE12, CHERP, UBE2Q2, ADGRG7, RASA3,
PPM1B, DPP9, ZIC5, PSPH, SMIM15, SRPK1, PIGM, AFTPH, NR4A2, FNDC3A, SCD, PARP11, KHDRBS3, CDK5R1, DUSP13B, MYT1L, BBIP1, FZD3, MAP3K20, UBE2B, TXNIP, PRDX6, SEC62, TFAP2A, EAF1,
MYT1, CLDN22, SLC22A15, RAB6A, NSD1, PDGFC, BMP2K, CXCL14, SENP6, ZNF81, NCOA2, GAREM1, CANX, SLC23A2, AFF1, EDA, TRAPPC8, SCN9A, NECAB1, PLEK, KCNK13, LIN7A, IGSF3, DUSP7, FXR1,
SLC26A7, PHF21B, MEX3B, ACSM2A, RAB3IP, CYLD, CNTNAP2, EXD1, AP1S3, GNAI1, POFUT2, EIF4E3, NCOA4, UBE3A, DAZAP2, NUCKS1, MSRB3, FAM117B, DNAJC8, SNX30, ANGPTL1, BACH1, ZNF706, ARHGEF9, MTSS2,
MAK, CAMLG, RPS6KA3, ZFP36L1, ZC3H18, POU4F2, EP300, COL5A1, NDN, SLC22A23, PLS1, CISD2, GIGYF2, PHF21A, CNEP1R1, SCN2A, SEC61A1, RBM25, TUFT1, LRCH2, TMEM183BP, FRMD4B, NASP, MBD5, CD46,
HNMT, ICMT, MPC2, PPM1A, CAB39L, NCKAP5, RSBN1L, RB1CC1, HIVEP2, PUS10, TF, USP37, OSGIN2, JUNB, RBFOX2, C6orf62, ZBTB8A, OCLN, DNAJC24, FRMD8, WDR44, RBM38, G2E3, SLC12A2, FOXD1,
CAST, TMEM183A, GK5, PGGT1B, RAB2A, TMEM184C, NHSL3, MAFG, AKAP12, IGF1R, RERE, UBE2R2, ATP1B4, FZD10, SYNCRIP, JMY, APLP2, WNT4, RAB21, PARG, TRAF7, ZC3H6, BTBD3, TTPA, ZBTB39,
ZFP36L2, CABS1, AMMECR1L, CDR2L, BAHD1, WTIP, JPH3, CSNK2A1, PTGES3, SRPK2, KIAA0408, ABCC1, PCMTD1, RNF2, RIMS2, TEAD1, S100PBP, EYA1, TIGD7, RBFOX1, PSME3, KRR1, RTRAF, BET1, PDCD10,
JCAD, DYNLRB1, SPRYD7, PPFIA2, PDP2, TMEM35A, VPS26B, TCF20, KDSR, MON2, PHC3, CREBRF, SMARCA5, PPP2R2C, ATP1A2, SNAPC3, DDX3Y, C2CD5, SEPTIN7, ENOSF1, MIER3, DNM3, PARM1, MCFD2, VPS13C,
BLMH, DIRAS2, TMEM201, CENPK, SAXO2, HSD17B6, OTUD5, PTPN11, GRIA3, CDK14, GKN1, ZNF831, ZNF644, TTC13, HMGN4, ZNF652, PDCD6IP, CDK2, IGF1, DHX15, LHX2, TFAP2B, PNPLA4, BMP3, BRINP2,
DENND5B, ERI1, DDX43, SPSB1, FABP2, UBAC1, KPNA6, TARDBP, RUNX1T1, ARK2N, RBM47, GNAZ, DZANK1, CASK, WIPI2, TGFBR3, VXN, CCDC14, SYT10, ARHGAP42, EIF2S2, SALL1, SULT1C2, NPAS3, IL2,
VGLL3, NRP1, MIP, ELOVL6, GNG12, RPS6KA6, DDX3X, RNF216, FGF12, EPN2, SHPRH, PLXND1, SEC63, RAD18, SP3, RNF141, GOLT1B, CDC73, PDE3B, ZDHHC23, BSDC1, SPTSSA, NQO1, SERAC1, ONECUT2,
UBAP2L, PPP1CC, OSBPL8, GTF2A2, CPEB4, TRIM66, EMP2, UGGT1, NEGR1, KPNA1, METTL4, CDC42, DOCK3, TRIM9, GRIA4, TMCO1, SNX13, UPF1, GDNF, PLS3, PCSK1, ZBTB34, NOL4L, DEK, RBM41,
TMOD1, INSC, RPRD2, FGF7, PBX1, DCC, KMT5A, CHTF8, BMPR2, MTF1, CA5B, C2orf15, C1QL4, GFPT1, PAN3, CAVIN2, ACVR1, DDX42, TNKS2, MTF2, JAG2, RBM26, PIK3R3, PCDHA1, PCDHA6,
FUT8, PCDHA5, MBD2, PCDHA10, PKD2, PCDHA11, PCDHA12, FAM169A, PCDHA13, PFKFB4, ZZZ3, PCDHAC2, CELF1, PCDHA7, PCDHA4, STAG2, HMGN5, PCDHA8, PCDHA3, PCDHA9, PCDHA2, SPOPL, PCDHAC1, DMD, HNRNPU,
ZCCHC14, CAPN5, RAB11A, SUZ12, KCTD15, KANSL1, EFEMP1, ATP5MC3, VTI1A, CGNL1, ODF2L, CALB1, CDC42BPA, DPH2, AOPEP, VPS37A, LMNB2, VCF1, HNRNPC, LRRC10B, FOXA1, ARMC8, ZBTB20, MAPK1, PHIP,
CMIP, C1orf21, SLC6A14, RFC1, GRIA2, SLC6A15, KNDC1, FOXK1, PARVA, PACRG, DHODH, TMBIM6, SRSF10, SLC16A9, PTER, TMEM184A, ZNF655, KCND2, PDS5A, NRG2, TOB2, SYNGR3, TLX3, UNC45B, DSN1,
ACSL3, OSBPL3, COL6A6, FBXO33, DKK1, PPM1K, PALD1, ASB7, STK35, GFRAL, TMEM260, DLC1, KCNQ5, ARHGAP5, SATB1, CYCS, KIF3A, FGFR3, PYROXD1, GYPA, MAP3K2, NLGN3, PDS5B, SRF, PDCD4,
PURB, GOPC, PDE4D, MOSPD2, SYNC, SMLR1, FXN, NADK2, CHRDL1, HYCC2, ATXN7L3B, MAPK1IP1L, DTD2, SYT11, CDC50B, WWC3, NDRG3, LVRN, PRPF40A, WAC, AEBP2, CUL3, ZNF395, ZFYVE16, RAD23B,
CHP1, PAK5, NEUROG2, RBM4, SH3BGRL2, MPP3, TMEM151B, BACH2, CAMK2B, ARX, DHX40, ZNF449, FBXL5, QTMAN, CYBB, GRPR, GARRE1, EIF4E, DNAJB9, SAMD4A, MMAA, OLFM4, SGMS2, TENT5C, TBC1D12,
RNF11, KDM6B, CTNND2, SIRT5, TMTC1, HOXB8, MAPK6, ZFHX3, C4orf46, RORA, PTPMT1, FOXK2, TNIP3, ELK1, KLHL3, ACAP2, CBX3, CYRIA, FAM13A, NTNG1, GPCPD1, DCP1A, HELZ, ZBTB21, SMPD3,
IPO5, DDX46, OXSR1, VSIG10, ZNF621, TMEM123, P2RX7, TULP4, C2orf69, PRDM1, BICD2, NEDD4, NFIB, NMNAT2, LEPR, CTNS, LAMP1, ZCCHC24, GPR12, MDGA1, MTMR6, NR1D2, KAZN, UBL3, NAA15,
FAM204A, GOSR1, STK38L, MIER1, LRRTM3, CREBZF, NWD2, ACSL4, ZEB1, NFAT5, AMOT, HNRNPA2B1, HNRNPUL2, HYCC1, JADE2, CUL5, FASTKD2, NIPBL, UBE2W, RGS5, CREG2, DLG1, REPS2, MCF2L, LIN54,
ZCCHC4, THRB, CACNG2, PEG3, CYP20A1, MEX3A, ZNF592, DLGAP2, MITF, METTL15, WIPF1, AFG2A, PAPPA, MBLAC2, ATXN7, PRKCA, DNAJB2, MFAP3L, CREBBP, SPTLC2, RASSF3, WNT5A, SP4, CPD, UBE2K,
PRP4K, EFNA5, TPRG1, SAMD8, KLHL31, ABL2, SHANK2, ADCY5, ANKRD28, DIXDC1, CELF3, CCSER1, STRN, FAR1, ATP9A, CDKL2, CNOT6L, FUT9, PPP1CB, MGAT4A, RIMS3, MTCL3, INO80D, BCL2L11, ZNF385A,
STK17B, KCNA1, AGPAT5, C20orf202, BNC2, DBT, RUNDC3B, ANKRD12, GRIN3A, ADAT2, GPC6, TSPYL1, NUDT19, KLHL24, LPGAT1, PSD3, DICER1, ATP2B4, LGALS8, QKI, AGPS, ADIPOQ, PPM1E, ANTXR2, CPEB2,
RRAGD, ACVR2B, LINC02898, WASF2, RIC8B, ZNF740, ANK3, ANKRD50, PDE10A, MOSMO, SBNO1, ZNF805, CCDC186, KCMF1, MFAP3, DNAJC27, PHC1, SLITRK4, WNK3, CBX5, GFRA1, PDK3, CLDN1, MME, TMED5,
MXD1, SERTAD2, ZNF148, RC3H1, PAK6-AS1, ATG7, LRATD1, MTDH, GJA3, CCNT2, TRPS1, HUNK, BEND4, CD109, SYT6, TIMM10B, TNRC6B, MACC1, BCL11B, H6PD, SESTD1, SOX11, ITPRIPL2, AK3, UHMK1,
IRF4, NUS1, EIF5, KLF12, ZDHHC15, LHFPL2, RPS6KB1, ARHGAP26, MTMR3, GPR85, MIB1, VPS53, SLC30A7, BCAT1, LCOR, TMEM242, LSM8, ITCH, DNAJC3, DNAL1, CCND2, CUX1, YPEL2

Gene list: hsa-miR-186
Link: http://www.targetscan.org/cgi-bin/targetscan/vert_70/targetscan.cgi?mirg=hsa-miR-186
